# PMC8375304-Table 5.XLSX-Reactome up-regulated-Unnamed 21

Organism: Homo sapiens
Source: Enrichr library Rummagene signatures
Set type: gene sets mined from supplementary tables of open-access papers
Resource: https://rummagene.com/

Labelled up (9):
ATP6V1D, EIF3F, MYH10, RPL18A, RPS18, RPS19, RPS2, RPS3, TUBA1A

Study: PMC8375304
